microRNA set: mir-9
Species: Gallus gallus
Database: miEAA, miRBase Family precursor

microRNAs (2):
gga-mir-9-1, gga-mir-9-2
